# Dopamine Transporter Dysfunction

Organism: Homo sapiens
Source: miEAA, TAM Function precursor

microRNAs (2):
hsa-mir-137, hsa-mir-491
